Organism: Homo sapiens
Source: GeneSigDB
Tissue: Ovarian
Study organism: Human
Platform: affy_U133Plus2
Source paper: PMID 15361855, Table11

Genes (90):
ABCA8, AKAP19, ALDH1A2, ANXA8, ARL4C, ATP8B1, BCL10, BCR, BNC1, C4A, CACNA1A, CALB2, CALCOCO2, CARD16, CEP43, CFH, CMTM4, CMTM8, COL15A1, CP, CTNNAL1, CXXC5, DAB2, DHTKD1, DIRAS3,
DPP4, DTNA, ENPEP, EPHB6, F2R, FGF18, FLII, FLRT2, FOXN2, FZD3, GATA6, GINS1, GSTM5, H2AC19, H2AX, HSD11B1, IFITM2, IGFBP4, ITLN1, JAG2, KCNK6, KLK11, LCN2, LRIG1, LRP2,
LRP8, LRRN4, MCAM, MET, MFAP5, MTFR2, MYRF, NOTCH4, OCLN, PAPSS2, PDGFRA, PLPP1, PWWP3B, R3HDM4, RASSF9, RGCC, RNF144B, RP5-862P8.2, SBSPON, SEMA3C, SERPING1, SERTM1, SLC39A4, SLIT2, SMC4,
SORT1, ST7L, TBC1D2B, TFPI2, TMEM176B, TRA2A, TRO, TSPAN4, TXNIP, UPK3B, URI1, USP7, VAV3, ZFPM2, ZNF138

Signature: Ovarian_Donninger04_98genes
Table 1. Summary and functional categorization of select genes displaying the largest fold change in advanced papillary serous ovarian carcinomas (P0.00001) a Downregulated in cancer specimens compared to normal ovary epithelium
